# maturity-onset diabetes of the young type 2

Organism: Homo sapiens
Source: Alliance of Genome Resources disease annotations
Evidence codes: IAGP association of genotype and phenotype; IEA electronic annotation

A maturity-onset diabetes of the young that has material basis in heterozygous mutation in the GCK gene on chromosome 7p13.

Associated genes (1):
- GCK (glucokinase): implicated via orthology, IEA based on Gck (Mmu) | implicated, IAGP

Identifier: DOID:0111100
Synonyms: maturity-onset diabetes of the young, type II; MODY2; MODY, Glucokinase-Related; MODY, type 2; MODY, type II
Parent terms: is a maturity-onset diabetes of the young
